regulation of base-excision repair
Homo sapiens, Gene Ontology annotations

Any process that modulates the frequency, rate or extent of base-excision repair.

Identifier: GO:1905051
Synonyms: regulation of BER
Parent terms: is a regulation of DNA repair
Regulates: regulates base-excision repair
Child terms with annotated genes: positive regulation of base-excision repair (2)
Aspect: biological process
Evidence codes: IDA direct assay

Genes annotated directly (2):
- PARP1 (poly(ADP-ribose) polymerase 1): involved in, IDA PMID:34102106
- XRCC1 (X-ray repair cross complementing 1): involved in, IDA PMID:34102106

Further genes annotated to more specific terms (2):
- FAM168A (family with sequence similarity 168 member A)
- RPS3 (ribosomal protein S3)
